USF3
Homo sapiens, miEAA, miRTarBase mature

microRNAs (79):
hsa-miR-6809-3p hsa-miR-548z hsa-miR-603 hsa-miR-766-3p hsa-let-7f-1-3p hsa-miR-8485 hsa-miR-6720-5p hsa-let-7a-3p hsa-miR-185-5p hsa-miR-6512-3p hsa-miR-6516-3p hsa-miR-362-3p hsa-miR-6776-5p hsa-miR-5192 hsa-miR-4668-5p hsa-miR-329-3p hsa-miR-1185-2-3p hsa-let-7b-3p hsa-miR-548as-3p hsa-miR-4797-5p hsa-miR-6742-3p hsa-miR-4753-3p hsa-miR-1185-1-3p hsa-miR-372-5p hsa-let-7f-2-3p
hsa-miR-3177-5p hsa-miR-6868-3p hsa-miR-3924 hsa-miR-6736-5p hsa-miR-371b-5p hsa-miR-942-5p hsa-miR-466 hsa-miR-5007-5p hsa-miR-548ac hsa-miR-373-5p hsa-miR-661 hsa-miR-4252 hsa-miR-4712-3p hsa-miR-3162-3p hsa-miR-4701-3p hsa-miR-542-3p hsa-miR-1262 hsa-miR-223-5p hsa-miR-574-5p hsa-miR-548bb-3p hsa-miR-4672 hsa-miR-4693-3p hsa-miR-4789-5p hsa-miR-548h-3p hsa-miR-4789-3p
hsa-miR-652-5p hsa-miR-616-5p hsa-miR-6867-5p hsa-miR-3651 hsa-miR-596 hsa-miR-371a-5p hsa-miR-5011-5p hsa-miR-6083 hsa-miR-1248 hsa-miR-1237-3p hsa-miR-4293 hsa-miR-4306 hsa-miR-190a-3p hsa-miR-4691-3p hsa-miR-3613-3p hsa-miR-6515-3p hsa-miR-548d-3p hsa-miR-548ah-5p hsa-miR-3074-3p hsa-miR-4644 hsa-miR-3941 hsa-miR-3609 hsa-miR-98-3p hsa-miR-1277-5p hsa-miR-1-5p
hsa-miR-511-3p hsa-miR-6849-3p hsa-miR-500a-5p hsa-miR-1236-3p
